# abnormal bone mineralization involved in bone maturation

Organism: Mus musculus
Source: Mouse Genome Informatics, Mammalian Phenotype annotations of single-gene genotypes

anomaly in the deposition of calcium phosphate in bone tissue, involved in the progression of the developing skeleton from its formation to its mature state

Genes whose perturbation gives this phenotype (2):
- Dmp1 (dentin matrix protein 1): Dmp1<tm1Mis>/Dmp1<tm1Mis> PMID:18573980
- Duox2 (dual oxidase 2): Duox2<thyd>/Duox2<thyd> PMID:17440044

Identifier: MP:0011721
Parent terms: is a abnormal bone mineralization; is a abnormal ossification involved in bone maturation
